NEURODEVELOPMENTAL-CRANIOFACIAL SYNDROME WITH VARIABLE RENAL AND CARDIAC ABNORMALITIES
Homo sapiens, Rat Genome Database disease ontology annotations

This disease is an autosomal dominant disorder characterized by dysmorphic craniofacial features associated with mild developmental delay, mildly impaired intellectual development or learning difficulties, speech delay, and behavioral abnormalities.

Identifier: DOID:9002414
Synonyms: NECRC; ZMYM2-RELATED CONDITION
Parent terms: is a heart disease; is a kidney disease; is a Neurodevelopmental Disorders; is a Craniofacial Abnormalities
Evidence codes: IAGP association of genotype and phenotype

Genes annotated directly (2):
- TET3 (tet methylcytosine dioxygenase 3): IAGP from ClinVar
- ZMYM2 (zinc finger MYM-type containing 2): IAGP from ClinVar; IAGP from OMIM; IAGP from ClinVar PMID:25741868; 4 more
